# PMC1951379__F6

Organism: Homo sapiens
Source: Harmonizome dataset PFOCR Pathway Figure Associations 2023
Set type: pathway

IFN signaling during the clinical evolution of SARS (Pathway Figure Optical Character Recognition, )

Genes (9):
- IFITM1 (interferon induced transmembrane protein 1)
- IFIT3 (interferon induced protein with tetratricopeptide repeats 3)
- JAK2 (Janus kinase 2)
- STAT2 (signal transducer and activator of transcription 2)
- STAT1 (signal transducer and activator of transcription 1)
- TAP1 (transporter 1, ATP binding cassette subfamily B member)
- TYK2 (tyrosine kinase 2)
- CP (ceruloplasmin)
- JAK1 (Janus kinase 1)

Study: PMC1951379
Link: https://pfocr.wikipathways.org/figures/PMC1951379__F6.html
